# PMC8799469-41591 2021 1576 MOESM8 ESM.xlsx-Fig2f - STAT5B 10g-SCENIC-predicted Targetome For STAT5B 10G STAT5B

Organism: Homo sapiens
Source: Enrichr library Rummagene transcription factors
Set type: gene sets mined from supplementary tables of open-access papers
Resource: https://rummagene.com/

Genes (10):
- STAT5B (signal transducer and activator of transcription 5B)
- PLXNC1 (plexin C1)
- LCP1 (lymphocyte cytosolic protein 1)
- CREB5 (cAMP responsive element binding protein 5)
- TBC1D14 (TBC1 domain family member 14)
- NUMB (NUMB endocytic adaptor protein)
- SELPLG (selectin P ligand)
- BCL6 (BCL6 transcription repressor)
- PXN (paxillin)
- RNF24 (ring finger protein 24)

Study: PMC8799469
